Cardiovascular system disease
Homo sapiens, miEAA, MNDR precursor

microRNAs (3):
hsa-mir-125b-1, hsa-mir-199a-1, hsa-mir-195
